GO term: negative regulation of protein localization to plasma membrane
Species: Dictyostelium discoideum
Database: Gene Ontology annotations
Description: Any process that stops, prevents or reduces the frequency, rate or extent of protein localization to plasma membrane.
Identifier: GO:1903077
Synonyms: down regulation of protein localisation in plasma membrane; down regulation of protein localization in plasma membrane; down regulation of protein localization to plasma membrane; down-regulation of protein localisation in plasma membrane; down-regulation of protein localization in plasma membrane; down-regulation of protein localization to plasma membrane
Parent terms: is a regulation of protein localization to plasma membrane; is a negative regulation of protein localization to cell periphery; is a negative regulation of protein localization to membrane
Regulates: negatively regulates protein localization to plasma membrane
Aspect: biological process
Evidence codes: IMP mutant phenotype

Genes annotated directly (2):
- gpaI (G-protein subunit alpha 9): acts upstream of or within, IMP (has input dagA) PMID:15059962
- krsB (MST subfamily kinase): acts upstream of or within, IMP (has input talB; has input phg2) PMID:39937679
